# Androsterone glucuronide

Organism: Homo sapiens
Source: Harmonizome dataset HMDB Metabolites of Enzymes
Set type: metabolite
Association: protein-metabolite associations by manual literature curation
Measurement: association by literature curation

Genes (19):
- GUSB (glucuronidase beta)
- UGT1A1 (UDP glucuronosyltransferase family 1 member A1)
- UGT1A10 (UDP glucuronosyltransferase family 1 member A10)
- UGT1A3 (UDP glucuronosyltransferase family 1 member A3)
- UGT1A4 (UDP glucuronosyltransferase family 1 member A4)
- UGT1A5 (UDP glucuronosyltransferase family 1 member A5)
- UGT1A6 (UDP glucuronosyltransferase family 1 member A6)
- UGT1A7 (UDP glucuronosyltransferase family 1 member A7)
- UGT1A8 (UDP glucuronosyltransferase family 1 member A8)
- UGT1A9 (UDP glucuronosyltransferase family 1 member A9)
- UGT2A1 (UDP glucuronosyltransferase family 2 member A1 complex locus)
- UGT2A3 (UDP glucuronosyltransferase family 2 member A3)
- UGT2B10 (UDP glucuronosyltransferase family 2 member B10)
- UGT2B11 (UDP glucuronosyltransferase family 2 member B11)
- UGT2B15 (UDP glucuronosyltransferase family 2 member B15)
- UGT2B17 (UDP glucuronosyltransferase family 2 member B17)
- UGT2B28 (UDP glucuronosyltransferase family 2 member B28)
- UGT2B4 (UDP glucuronosyltransferase family 2 member B4)
- UGT2B7 (UDP glucuronosyltransferase family 2 member B7)

Link: http://www.hmdb.ca/metabolites/HMDB02829
